Organism: Homo sapiens
Source: Alliance of Genome Resources disease annotations
Evidence codes: IAGP association of genotype and phenotype; IEA electronic annotation

Associated genes (1):
- CIB2 (calcium and integrin binding family member 2): implicated via orthology, IEA based on Cib2 (Mmu) | implicated, IAGP

Disease: autosomal recessive nonsyndromic deafness 48
An autosomal recessive nonsyndromic deafness that has material basis in mutation in the CIB2 gene on chromosome 15q25.
Identifier: DOID:0110505
Synonyms: autosomal recessive deafness 48; AUTOSOMAL RECESSIVE NONSYNDROMIC HEARING LOSS 48; DFNB48
Parent terms: is a autosomal recessive nonsyndromic deafness
